microRNA set: nuclear matrix
Species: Mus musculus
Database: miEAA, miRPathDB GO Cellular component mature

microRNAs (4):
mmu-miR-450a-5p, mmu-miR-1932, mmu-miR-206-3p, mmu-miR-222-3p
